Organism: Mus musculus
Source: CellMarker 2.0
Tissue: Embryo
Condition: normal

Marker genes (10):
- Mecom (MDS1 and EVI1 complex locus): experiment (PMID 31231025)
- Hoxb5 (homeobox B5): experiment (PMID 31231025)
- Selp (selectin, platelet): experiment (PMID 32402290)
- Cd27 (CD27 antigen): experiment (PMID 32402290)
- Kit (Kit proto-oncogene receptor tyrosine kinase): experiment (PMID 20980401)
- Pecam1 (platelet/endothelial cell adhesion molecule 1): experiment (PMID 20980401)
- Cd34 (CD34 antigen): experiment (PMID 20980401)
- Vwf (Von Willebrand factor): experiment (PMID 31231025)
- Pdzk1ip1 (PDZK1 interacting protein 1): experiment (PMID 31231025)
- Fgd5 (FYVE, RhoGEF and PH domain containing 5): experiment (PMID 31231025)

Cell type: Hematopoietic stem cell, Embryo
Cell Ontology: CL:0000037
Papers: Regulation of hematopoietic cell clusters in the placental niche through SCF/Kit signaling in embryonic mouse. Development (Cambridge, England) 2010 (PMID 20980401) | Hemogenic Endothelial Cells Can Transition to Hematopoietic Stem Cells through a B-1 Lymphocyte-Biased State during Maturation in the Mouse Embryo. Stem cell reports 2019 (PMID 31231025) | Iterative Single-Cell Analyses Define the Transcriptome of the First Functional Hematopoietic Stem Cells. Cell reports 2020 (PMID 32402290)
